CTD Gene-Chemical Interactions
Organism: Homo sapiens
Source: Harmonizome
Chemical-gene interactions curated from literature

3-(1,1-dimethyl-heptyl)-1-9-dihydroxy-benzo(c)chromen-6-one: CNR2
Amines: CYP1A2, CYP1B1, GSTA1, NAT1, NAT2, SULT1A1
  A compound formally derived from ammonia by replacing one, two or three hydrogen atoms by hydrocarbyl groups. (Chemical Entities of Biological Interest Ontology, CHEBI_32952)
7alpha,11beta-dimethyl-19-nortestosterone: AR, PGR
3-(difluoromethyl)-1-(4-methoxyphenyl)-5-(4-(methylsulfinyl)phenyl)pyrazole: OPRD1
9,10-dimethoxy-3,3-dimethyl-7,7a,13,13atetrahydro-3H-chromeno(3,4-b)pyrano(2,3-h)chromen-7-ol: AGO2
1,3-di(1H-indol-3-yl)propan-2-one: AHR
5-chloro-2-methyl-3-(1,2,3,6-tetrahydro-4-pyridinyl)-1H-indole: MAPK1, MAPK3
2-(1'-methyl-2'-pyrrolidinyl)-7-hydroxy-1,4-benzodioxane: CHRNA3, CHRNA4, CHRNB2, CHRNB4
K117 compound: BCHE
S-phenyl-N-acetylcysteine: CYP2E1, GSTA1, GSTM1, GSTT1
anthracene: AHR, AR, CYP1A1, CYP1A2, TNF
  An ortho-fused tricyclic hydrocarbon comprising three fused benzene rings. (Chemical Entities of Biological Interest Ontology, CHEBI_35298)
5-(4-chloro-3-(4-ethoxybenzyl)phenyl)-1-hydroxymethyl-6,8-dioxabicyclo(3.2.1)octane-2,3,4-triol: SLC5A2
7-tosylcyclonovobiocic acid: HSP90B1, HSPA5, PTGES3
Nitrous Oxide: CNTF, GRIN2A, MTR, POMC, STAT1, STAT3
pyridine N-oxide: CYP2E1
  The pyridine N-oxide derived from the parent pyridine. It is a drug metabolite of the antihypertensive agent pinacidil. (Chemical Entities of Biological Interest Ontology, CHEBI_29136)
carbobenzoxy-leucyl-leucyl-leucine: HIF1A, XDH
benzo(a)pyrene diolepoxide I: BAD, BCL2L1, BID, MAPK14, MAPK8, TP53
  An epoxide that has formula C20H14O3. (Chemical Entities of Biological Interest Ontology, CHEBI_30614)
bis((2-oxindol-3-ylimino)-2-(2-aminoethyl)pyridine-N,N')copper(II): MAPK14, PRKAA2, SOD1, TP53
HG-7-85-01 compound: FLT3
benz(j)aceanthrylene: KRAS
  A phenanthrene that has formula C20H12. (Chemical Entities of Biological Interest Ontology, CHEBI_82290)
3',5'-dichloro-2-hydroxy-2-methylbut-3-enanilide: AR, ESR1, ESR2, NR3C1, NR3C2, PGR
2-(4-chlorophenoxy)propionic acid: CLCN1, CLCNKA
2,2-bis(3-chloro-4-hydroxyphenyl)propane: ESR1, ESR2
4-trifluoromethylsalicylic acid: NFKBIA, NPPA
p-aminophenylarsine oxide: PML
4-(2-phenyl-5,7-bis(trifluoromethyl)pyrazolo(1,5-a)pyrimidin-3-yl)phenol: ESR2, FSHB, MAPK1, MAPK3
botulinum toxin type E: SNAP25
N-benzyloxycarbonyl-valyl-leucyl-leucinal: APLP2, APP
SR 90107A-ORG 31540: F10
1,7-bis(4-hydroxy-3-methoxyphenyl)-1,4,6-heptatrien-3-one: AR
